Gene set: dilated aortic sac
Species: Mus musculus (genes given as human orthologs)
Database: Harmonizome dataset MPO Gene-Phenotype Associations
Description: abnormally stretched or widened aperture of the luminal space of the endothelial lined dilation that is located at the arterial pole of the heart just above (distal to) the truncus arteriosus in mammalian embryos; it is the primordial vascular channel from which the aortic arches (and eventually the dorsal aortae) arise; the aortic sac is homologous to the ventral aorta of gill-bearing vertebrates (Mammalian Phenotype Ontology, MP_0012511)
Link: http://www.informatics.jax.org/searches/Phat.cgi?id=MP:0012511
Set type: phenotype
Association: gene-phenotype associations from phenotyping studies of knockout mice
Measurement: association by various assays depending on phenotype

Genes (3):
KCNH2, HAND2, CCM2
